Organism: Homo sapiens
Source: DisGeNET, all sources
Class: Finding

Score 0.1 to 0.3 (41):
AGER, CHRNA3, MECOM, HTR4, LRP1, MFAP2, MICB, MMP15, NOTCH4, PBX2, PTCH1, RARB, SNRPF, SNRPN, TNS1, ADAM19, CDC123, PPT2, FAM13A, CFDP1, DAAM2, ASB1, WWOX, ARHGEF38, KYAT3,
INTS12, ADGRG6, LY6G6D, ZSCAN31, GSTCD, THSD4, ZKSCAN3, OR5V1, OR12D3, LRMDA, ARMC2, CCDC38, CASC15, PPT2-EGFL8, LINC01807, GSTCD-AS1

Disease: Pulmonary function (finding)
UMLS: C3160731
